Transcription factor: NEUROG3 (neurogenin 3)
Species: Homo sapiens
Database: ChEA3 tissue library, heart
Content: genes co-expressed with the factor in samples of this tissue

Co-expressed genes (300):
IGKJ3, IGLJ3, PGBP, IGHV4-28, AC233755.2, IGLV1-36, IGLV2-33, IGHV3-43, IGKV7-3, IGKJ5, IGLJ2, IGHV7-81, IGHV3-64, CH17-262H11.1, AC136616.2, IGHV1-12, DASS-397D15.4, IGHJ3, IGKV2-4, IGLV3-22, IGHV3-60, IGKV3-7, IGKV1D-13, TRAV8-6, GAGE12B,
XXBAC-BCX360G3.2, XXBAC-BPG554J19.2, IGHV1OR15-1, RP11-294C11.4, IGHV1-45, TRAJ37, IGKV1D-8, AC010492.4, IGKV2D-24, IGHV1OR15-4, RP11-361C13.1, IGHV3-11, IGKV1-37, MMP27, MTRF1LP2, IGLV3-12, IGKV1D-42, CCDC182, SELENOWP1, CICP1, RP11-279E1.1, RP11-435P24.2, RP11-548K12.12, IGHV7-56, IGHV3-19,
IGLV3-16, RP11-736N17.11, IGKV1OR2-11, IGKV1OR2-9, AC068831.17, RP11-692E14.1, MAS1LP1, IGHV3-22, AHCYP8, CCNG1P1, RP11-388K12.3, IGHV3-73, RP11-738O11.13, CTD-3187F8.6, IGHJ2, IGHV3-41, XXBAC-BPG541D20.6, LSP1P2, VN1R104P, RP11-388E23.3, PRYP6, OR1D5, OR7E10P, GU182352.1, TRAV13-1,
OR4C10P, BMP15, SETP1, IGLC6, CTAG1B, AC090283.3, MTND3P9, KLK9, AKAIN1, SRMP1, BUD31P2, OR6K4P, NUFIP1P1, OR4A41P, IGKV1OR22-5, NDUFB4P9, IGLV2-34, IGHV3-42, IGKV2D-10, CYP4F23P, RP11-598D12.2, CH17-212P11.8, RP11-146D12.6, RP11-327I22.3, KRTAP6-1,
OR56A3, CTC-459F4.8, OPN1MW2, RP11-536C10.13, IGHV7-40, IGKV2OR2-1, RP11-91I11.1, AC073135.4, OR7H2P, BIN2P1, RP11-347H15.1, IGHV3-38, OR10J7P, CTD-3187F8.15, TRAV24, OR4D1, OR7A10, CALML5, RP11-626A5.2, MS4A6E, NLRP9P1, RP11-15H20.2, CNN2P11, TRBV7-6, TRIM42,
AC079325.5, TRAV12-3, RPL31P15, RP1-229K20.5, IGLVI-70, FCF1P4, MICOS10P2, RP11-597M17.2, IGHV1-67, IGLV3-32, TRAV1-1, RP11-578C11.2, IGKV1D-43, TRAV21, AC093063.2, PLA2G2F, USP9YP13, RP11-973N13.5, DEFT1P, RP1-313L4.4, RP11-347H15.6, RP11-449D8.3, RP11-561C5.7, KRT73, FRG2DP,
RP11-143N13.4, CRCT1, RP11-472G23.3, YWHAEP3, NBPF22P, RP11-618I10.1, RP1-72E17.2, LCE3D, AL139333.1, OR10J5, UBE2V1P6, MED28P6, OR4A45P, RAET1M, OR1D3P, LCE1C, OR5J2, AC006335.6, PIEZO1P1, OR4B1, RLN3, CARS1P1, OR14L1, TRBJ1-6, OR10AE3P,
LCE2C, RP11-133N21.12, GPHB5, OR10G2, RP11-120K18.3, CTC-457E21.10, OR10J2P, RP11-350E12.6, RP11-153M7.1, IGHV1OR15-2, LCE1A, CSTP1, LCE2B, RP11-268P4.2, RP11-63K6.5, KPLCE, MTND1P31, PTH, RETNLB, MTND4P31, OR3A5P, MTCO2P20, IGHV3-62, CLRN2, RP11-425D10.1,
IGLJ1, RP11-1033H12.3, LIPN, FGFR3P5, OFD1P5Y, RP11-218E15.1, IL36A, KRASP1, CKS1BP6, OR10R2, UGT2B24P, CTB-14A14.1, RP13-461N9.2, RP11-424E7.3, TRAJ29, OR4A9P, MBD3L2, RP11-69A21.2, LARP7P2, IGHV3OR16-16, RP11-690C23.4, AC103563.4, RP11-642E20.5, OTOP3, HLA-DPA2,
RP11-40G16.1, SLC2A7, NDUFB9P3, RP11-1082I11.2, SKP1P3, RP4-736I12.1, GFRA4, AC003958.1, KRT41P, RP11-351O2.2, KRT27, BAGE5, AC068538.2, TRBV2, RP11-296I10.5, AC096582.8, RP11-160C18.4, RP11-402P6.3, RP11-402P6.4, AC117947.1, NMS, OR5K4, RP11-424E7.6, RBMY1HP, HMGN2P21,
REXO1L3P, TRAV17, RPL21P12, OR4C9P, FKBP4P6, RP11-68I18.2, RP11-735A19.2, IGLV5-48, RP11-413N13.1, RP11-534P19.1, RP11-706C16.13, CHCHD4P4, LL22NC03-24A12.8, CH17-53B9.4, PRR23A, ISCA1P3, MTHFD2P4, MTND4P4, RP11-19P22.10, IGHJ6, SAPCD2P2, CSN1S1, FOXR2, RP11-295P22.2, RP5-862K6.4,
AF241726.2, GAPDHP57, TRAJ18, TRAJ38, IGHVIII-20-2, RPS12P10, CTC-339O9.2, RP11-703P11.1, IGHV3OR15-7, UGT2B25P, SNRPGP17, UNC93B7, DUSP21, TRGVA, CYP4F10P, BOLA2P1, RP11-339F13.2, RP11-20D14.4, RP11-210L7.1, POTEA, RP13-379L11.3, VN1R6P, OR10Q2P, OR5D3, SMUG1P1
